Gene list: CHMP4A
Species: Homo sapiens
Database: Harmonizome dataset Pathway Commons Protein-Protein Interactions
Description: charged multivesicular body protein 4A. CHMP4A belongs to the chromatin-modifying protein/charged multivesicular body protein (CHMP) family. These proteins are components of ESCRT-III (endosomal sorting complex required for transport III), a complex involved in degradation of surface receptor proteins and formation of endocytic multivesicular bodies (MVBs). Some CHMPs have both nuclear and cytoplasmic/vesicular distributions, and one such CHMP, CHMP1A (MIM 164010), is required for both MVB formation and regulation of cell cycle progression (Tsang et al., 2006 [PubMed 16730941]).[supplied by OMIM, Mar 2008] (NCBI Entrez Gene Database, 29082)
Link: http://www.ncbi.nlm.nih.gov/gene/29082
Set type: interacting protein
Association: protein-protein associations from low-throughput or high-throughput protein-protein interaction data
Measurement: association by data aggregation

Genes (35):
- VPS4A (vacuolar protein sorting 4 homolog A)
- CHMP6 (charged multivesicular body protein 6)
- VTA1 (vesicle trafficking 1)
- STAMBP (STAM binding protein)
- UBA52 (ubiquitin A-52 residue ribosomal protein fusion product 1)
- CHMP4C (charged multivesicular body protein 4C)
- PPIA (peptidylprolyl isomerase A)
- CDK13 (cyclin dependent kinase 13)
- EGFR (epidermal growth factor receptor)
- TALDO1 (transaldolase 1)
- PDCD6IP (programmed cell death 6 interacting protein)
- HNF4A (hepatocyte nuclear factor 4 alpha)
- UBC (ubiquitin C)
- ADSS2 (adenylosuccinate synthase 2)
- RPS27A (ribosomal protein S27a)
- DCK (deoxycytidine kinase)
- F2R (coagulation factor II thrombin receptor)
- ETS1 (ETS proto-oncogene 1, transcription factor)
- CC2D1A (coiled-coil and C2 domain containing 1A)
- VPS4B (vacuolar protein sorting 4 homolog B)
- CHRAC1 (chromatin accessibility complex subunit 1)
- UBB (ubiquitin B)
- EFHD2 (EF-hand domain family member D2)
- CHMP4B (charged multivesicular body protein 4B)
- IDH1 (isocitrate dehydrogenase (NADP(+)) 1)
- BROX (BRO1 domain and CAAX motif containing)
- RANBP1 (RAN binding protein 1)
- HSPE1 (heat shock protein family E (Hsp10) member 1)
- RCN1 (reticulocalbin 1)
- RBBP7 (RB binding protein 7, chromatin remodeling factor)
- SYT17 (synaptotagmin 17)
- TTC19 (tetratricopeptide repeat domain 19)
- USP54 (ubiquitin specific peptidase 54)
- CHMP3 (charged multivesicular body protein 3)
- CHMP5 (charged multivesicular body protein 5)
